negative regulation of barbed-end actin filament capping
Sus scrofa, Gene Ontology annotations

Any process that stops, prevents or reduces the frequency, rate or extent of barbed-end actin filament capping.

Identifier: GO:2000813
Synonyms: negative regulation of barbed-end actin capping activity; negative regulation of barbed-end F-actin capping activity; negative regulation of plus-end actin filament capping activity; negative regulation of plus-end F-actin capping activity
Parent terms: is a positive regulation of actin filament depolymerization; is a positive regulation of actin filament polymerization; is a negative regulation of cellular component organization; is a regulation of barbed-end actin filament capping
Regulates: negatively regulates barbed-end actin filament capping
Aspect: biological process
Evidence codes: IBA biological aspect of ancestor; IEA electronic annotation

Genes annotated directly (2):
- CARMIL1 (capping protein regulator and myosin 1 linker 1): involved in, IEA
- CRACD (capping protein inhibiting regulator of actin dynamics): involved in, IBA; IEA
